Organism: Escherichia coli K-12
Source: Gene Ontology annotations
Aspect: biological process
Evidence codes: IEP expression pattern

Genes annotated directly (2):
- ybjC (DUF1418 domain-containing protein YbjC): acts upstream of or within, IEP PMID:27252779
- yghW (DUF2623 domain-containing protein YghW): acts upstream of or within, IEP PMID:27252779

GO term: response to butan-1-ol
Any process that results in a change in state or activity of a cell or an organism (in terms of movement, secretion, enzyme production, gene expression, etc.) as a result of a butan-1-ol stimulus.
Identifier: GO:1901422
Parent terms: is a response to lipid; is a response to alcohol
